microRNA set: GO0001676 long chain fatty acid metabolic process
Species: Mus musculus
Database: miEAA, miRWalk GO mature

microRNAs (6):
mmu-miR-15a-5p, mmu-miR-181a-5p, mmu-miR-24-3p, mmu-miR-26a-5p, mmu-miR-340-5p, mmu-miR-7b-5p
